Organism: Homo sapiens
Source: miEAA, miRPathDB Reactome mature

microRNAs (1):
hsa-miR-586

microRNA set: Ionotropic activity of kainate receptors
